Organism: Homo sapiens
Source: MSigDB 2026.2.Hs, GO biological process

Members (7):
PFKL, ALDOB, PFKM, ALDOC, IFNG, ALDOA, PFKP

Gene list: GOBP_FRUCTOSE_1_6_BISPHOSPHATE_METABOLIC_PROCESS
fructose 1,6-bisphosphate metabolic process
Exact source: GO:0030388
